# TOLVAPTAN

Organism: Homo sapiens
Source: Probes & Drugs

Targets (16):
- HRH1 (histamine receptor H1): biochemical pActivity 5.17
- ADRB2 (adrenoceptor beta 2): cellular pActivity 5.47
- ADORA3 (adenosine A3 receptor): biochemical pActivity 4.96
- CHRM1 (cholinergic receptor muscarinic 1): cellular pActivity 4.95
- OPRM1 (opioid receptor mu 1): biochemical pActivity 5.78
- AVPR1A (arginine vasopressin receptor 1A): antagonist; biochemical pActivity 7.9; cellular pActivity 6.92
- FFAR4 (free fatty acid receptor 4): cellular pActivity 5.29
- TBXA2R (thromboxane A2 receptor): cellular pActivity 5.13
- GPR119 (G protein-coupled receptor 119): cellular pActivity 5.4
- CRHR1 (corticotropin releasing hormone receptor 1): biochemical pActivity 9.08
- AVPR2 (arginine vasopressin receptor 2): antagonist; biochemical pActivity 9.37; cellular pActivity 8.7; drug target
- TMEM97 (transmembrane protein 97): biochemical pActivity 5.99
- HTR2C (5-hydroxytryptamine receptor 2C): biochemical pActivity 5.31
- GLP1R (glucagon like peptide 1 receptor): cellular pActivity 5.33
- HTR1A (5-hydroxytryptamine receptor 1A): biochemical pActivity 4.96
- ABCB11 (ATP binding cassette subfamily B member 11): biochemical pActivity 5.1; cellular pActivity 5.0
